Gene set: pdc
Organism: Homo sapiens
Source: Harmonizome dataset GeneRIF Biological Term Annotations
Set type: biological term
Association: gene-biological term associations from literature-supported statements describing functions of genes
Measurement: association by literature curation
phosducin. This gene encodes a phosphoprotein, which is located in the outer and inner segments of the rod cells in the retina. This protein may participate in the regulation of visual phototransduction or in the integration of photoreceptor metabolism. It modulates the phototransduction cascade by interacting with the beta and gamma subunits of the retinal G-protein transducin. This gene is a potential candidate gene for retinitis pigmentosa and Usher syndrome type II. Alternatively spliced transcript variants encoding different isoforms have been identified. [provided by RefSeq, Jul 2008] (NCBI Entrez Gene Database, 5132)

Genes (26):
- BST2 (bone marrow stromal cell antigen 2)
- CCR5 (C-C motif chemokine receptor 5)
- CIDEA (cell death inducing DFFA like effector a)
- CMKLR1 (chemerin chemokine-like receptor 1)
- CSF2 (colony stimulating factor 2)
- EGLN3 (egl-9 family hypoxia inducible factor 3)
- HMGB1 (high mobility group box 1)
- ICOSLG (inducible T cell costimulator ligand)
- IFNA1 (interferon alpha 1)
- IFNG (interferon gamma)
- IFNL1 (interferon lambda 1)
- IL10 (interleukin 10)
- IL13 (interleukin 13)
- IL2RA (interleukin 2 receptor subunit alpha)
- IRF7 (interferon regulatory factor 7)
- LILRA4 (leukocyte immunoglobulin like receptor A4)
- PDC (phosducin)
- PDHB (pyruvate dehydrogenase E1 subunit beta)
- PDHX (pyruvate dehydrogenase complex component X)
- RARRES2 (retinoic acid receptor responder 2)
- SNCA (synuclein alpha)
- SPIB (Spi-B transcription factor)
- SYK (spleen associated tyrosine kinase)
- TFAM (transcription factor A, mitochondrial)
- TLR7 (toll like receptor 7)
- TLR9 (toll like receptor 9)
